# regulation of nervous system development (GO:0051960)

Organism: Caenorhabditis elegans
Source: WormEnrichr library GO Biological Process AutoRIF Predicted zscore
Set type: genes predicted for the term from their co-expression with genes already linked to it

Genes (200):
trk-1, syd-1, lec-3, nep-11, dyn-1, unc-77, dgk-3, syg-1, egl-30, Y9C2UA.1, Y43F8C.3, ida-1, rpy-1, kin-29, C03H5.6, apt-9, tbc-16, unc-79, exp-2, egl-10, dop-5, nlp-14, unc-44, shk-1, unc-73,
DH11.5, Y73F8A.5, clh-2, rimb-1, unc-103, mapk-15, unc-10, T13H5.1, W03G11.4, clip-1, unc-58, K09F5.6, twk-17, unc-18, lin-59, nep-21, gbb-2, hif-1, plx-2, F54G2.1, unc-1, unc-14, egl-2, pde-1, camt-1,
pghm-1, npr-2, prhg-1, glc-3, gbb-1, F10E7.9, unc-36, lge-1, nrsn-1, gfrl-1, ZK265.7, rab-3, unc-80, nep-26, nssp-70, marc-5, dgk-5, K05F1.6, shl-1, ZC581.9, Y64G10A.7, ZK287.1, zfh-2, klp-4, trp-2,
F54E4.3, mec-1, B0198.3, cab-1, unc-53, frm-8, atgp-1, olrn-1, qui-1, pdfr-1, cdka-1, tmc-1, bam-2, dep-1, tag-180, max-1, madd-4, che-12, gpr-158, jph-1, ilcr-1, lad-2, tyra-3, Y54G2A.26, H01G02.3,
nca-2, unc-41, unc-43, cha-1, F21D12.3, jip-1, sol-1, cka-2, T12A7.2, kvs-3, kcnl-1, ncx-4, kin-2, lgc-39, unc-25, F28E10.1, frm-3, gpa-7, nlr-1, cfi-1, W05H12.1, hda-4, nhr-1, rhgf-1, egl-8,
sem-4, dop-2, T28D6.5, H11E01.3, sad-1, pll-1, exc-7, cest-19, inx-1, nrx-1, sbt-1, fmil-1, ptl-1, gpcp-1, pde-4, ubc-17, plc-1, jnk-1, unc-7, lev-10, arcp-1, daf-5, C29H12.6, cal-4, unc-9,
mfsd-6, twk-2, unc-2, F32B5.7, egl-19, hlh-30, H10E21.5, rgs-6, dyc-1, ccb-1, lin-14, cmk-1, dgk-1, gar-2, C26D10.6, tpa-1, unc-16, seb-3, mig-39, ptp-3, slo-2, mpz-1, srsy-2, lim-9, rbf-1,
snt-4, kin-1, aex-3, sipa-1, cpna-5, slo-1, dmsr-1, lgc-56, unc-104, glb-25, tax-6, bug-1, tom-1, T28D6.4, unc-49, acy-1, VM106R.1, glb-24, dmsr-8, unc-13, zag-1, abts-3, pitp-1, ptp-1, ckr-2
